FGFR4 (fibroblast growth factor receptor 4)
Homo sapiens, KEA3, PIPs library

Content: binding partners predicted by PIPs

Interacting proteins (9):
MAPK3 STAT3 STAT5A JAK2 STAT5B STAT1 PTPN2 RANBP1 PDGFRB
